ether hydrolase activity
Aspergillus nidulans FGSC A4, Gene Ontology annotations

Catalysis of the hydrolysis of an ether bond, -O-.

Identifier: GO:0016803
Parent terms: is a hydrolase activity, acting on ether bonds
Child terms with annotated genes: epoxide hydrolase activity (6)
Aspect: molecular function
Evidence codes: IEA electronic annotation

Genes annotated directly (2):
- ANIA_03017 (epoxide hydrolase family protein): enables, IEA
- ANIA_05262 (epoxide hydrolase): enables, IEA

Further genes annotated to more specific terms (4):
AN5812, ANIA_00788, ANIA_04083, ANIA_07404
